Organism: Danio rerio
Source: Gene Ontology annotations
Aspect: biological process
Evidence codes: IBA biological aspect of ancestor; IEA electronic annotation; IMP mutant phenotype; ISS sequence or structural similarity

Genes annotated directly (3):
- ythdf2 (YTH N6-methyladenosine RNA binding protein F2): involved in, ISS
- ppp1r12a (protein phosphatase 1, regulatory subunit 12A): involved in, ISS
- rhoua (ras homolog family member Ua): acts upstream of or within, IMP PMID:24607366

Genes annotated directly: involved in, IEA (7):
- abl2 (ABL proto-oncogene 2, non-receptor tyrosine kinase)
- lama2 (laminin subunit alpha 2)
- lama3 (laminin subunit alpha 3)
- lama5 (laminin subunit alpha 5)
- lmo7a (LIM domain 7a)
- lmo7b (LIM domain 7b)
- si:ch211-241e1.3 (si:ch211-241e1.3)

Genes annotated directly: involved in, IBA (5):
- tnxba (tenascin XBa)
- ptk2ba (protein tyrosine kinase 2 beta, a)
- tncb (tenascin Cb)
- cytip (cytohesin 1 interacting protein)
- cbll1 (Cbl proto-oncogene like 1)

Further genes annotated to more specific terms (92):
- abl1 (ABL proto-oncogene 1, non-receptor tyrosine kinase)
- acvr1l (activin A receptor, type 1 like)
- adam8b (ADAM metallopeptidase domain 8b)
- agr2 (anterior gradient 2)
- ambra1a (autophagy and beclin 1 regulator 1a)
- ambra1b (autophagy and beclin 1 regulator 1b)
- ap1ar (adaptor related protein complex 1 associated regulatory protein)
- arg1 (arginase 1)
- b2m (beta-2-microglobulin)
- b2ml (beta-2-microglobulin, like)
- bcl6aa (BCL6 transcription repressor aa)
- brd4 (bromodomain containing 4)
- ccdc80 (coiled-coil domain containing 80)
- ccdc80l1 (coiled-coil domain containing 80 like 1)
- ccdc80l2 (coiled-coil domain containing 80 like 2)
- cdh5 (cadherin 5)
- cfap77 (cilia and flagella associated protein 77)
- crip2 (cysteine rich protein 2)
- cxcl8a (C-X-C motif chemokine ligand 8a)
- dock8 (dedicator of cytokinesis 8)
- dusp22a (dual specificity phosphatase 22a)
- dusp22b (dual specificity phosphatase 22b)
- dusp3a (dual specificity phosphatase 3a)
- ecm2 (extracellular matrix protein 2, female organ and adipocyte specific)
- edil3a (EGF like and discoidin domains 3a)
- edil3b (EGF like and discoidin domains 3b)
- efna5a (ephrin A5a)
- efna5b (ephrin A5b)
- ek1 (eph-like kinase 1)
- ela2 (elastase 2)
- emilin2a (elastin microfibril interfacer 2a)
- emilin2b (elastin microfibril interfacer 2b)
- epb41l4b (erythrocyte membrane protein band 4.1 like 4B)
- ephb3a (eph receptor B3a)
- fermt3a (FERM domain containing kindlin 3a)
- fermt3b (FERM domain containing kindlin 3b)
- fga (fibrinogen alpha chain)
- flot2a (flotillin 2a)
- frmd5a (FERM domain containing 5a)
- frmd5b (FERM domain containing 5b)
- gpr183a (G protein-coupled receptor 183a)
- gsc (goosecoid)
- hspa4l (heat shock protein family A (Hsp70) member 4 like)
- htt (huntingtin)
- ifngr1 (interferon gamma receptor 1)
- jak3 (Janus kinase 3 (a protein tyrosine kinase, leukocyte))
- kng1 (kininogen 1)
- loxl3a (lysyl oxidase like 3a)
- loxl3b (lysyl oxidase like 3b)
- lta (lymphotoxin alpha (TNF superfamily, member 1))
- mettl3 (methyltransferase like 3)
- mhc2d4b (major histocompatibility complex class II d4b)
- mhc2d8.35a1 (major histocompatibility complex class II d8.35a1)
- mhc2d8.35b2 (major histocompatibility complex class II d8.35b2)
- mhc2d8.46a (major histocompatibility complex class II d8.46a)
- mhc2dbb (major histocompatibility complex class II DBB gene)
- mhc2dga (major histocompatibility complex class II DGA gene)
- mhc2dhb (major histocompatibility complex class II DHB gene)
- nedd4a (NEDD4 E3 ubiquitin protein ligase a)
- nexmifa (neurite extension and migration factor a)
- nrarpa (NOTCH regulated ankyrin repeat protein a)
- nrarpb (NOTCH regulated ankyrin repeat protein b)
- opa1 (OPA1 mitochondrial dynamin like GTPase)
- pag1 (phosphoprotein membrane anchor with glycosphingolipid microdomains 1)
- pdpn (podoplanin)
- plxnb1a (plexin b1a)
- plxnb3 (plexin B3)
- plxnc1 (plexin C1)
- ripor2
- robo4 (roundabout, axon guidance receptor, homolog 4 (Drosophila))
- runx1 (RUNX family transcription factor 1)
- si:dkey-169i5.4 (si:dkey-169i5.4)
- si:dkey-208m12.2 (si:dkey-208m12.2)
- si:dkey-224b4.5 (si:dkey-224b4.5)
- si:dkey-32e6.6 (si:dkey-32e6.6)
- si:dkey-70p6.1 (si:dkey-70p6.1)
- syk (spleen tyrosine kinase)
- tenm3 (teneurin transmembrane protein 3)
- tet2 (tet methylcytosine dioxygenase 2)
- tet3 (tet methylcytosine dioxygenase 3)
- tmx1 (thioredoxin-related transmembrane protein 1)
- tnfaip8l2a (tumor necrosis factor, alpha-induced protein 8-like 2a)
- tnfaip8l2b (tumor necrosis factor, alpha-induced protein 8-like 2b)
- triobpa (TRIO and F-actin binding protein a)
- vegfaa (vascular endothelial growth factor Aa)
- zeb1a (zinc finger E-box binding homeobox 1a)
- zgc:123297 (zgc:123297)
- zgc:153759 (zgc:153759)
- zgc:153911 (zgc:153911)
- zgc:162154 (zgc:162154)
- zmp:0000001006 (zmp:0000001006)
- znf703 (zinc finger protein 703)

GO term: regulation of cell adhesion
Any process that modulates the frequency, rate or extent of attachment of a cell to another cell or to the extracellular matrix.
Identifier: GO:0030155
Parent terms: is a regulation of cellular process
Regulates: regulates cell adhesion
Child terms with annotated genes: negative regulation of cell adhesion (32); regulation of cell-substrate adhesion (17); regulation of cell-cell adhesion (66); regulation of cell adhesion mediated by integrin (4); positive regulation of cell adhesion (38)
